CYB561D2 (Homo sapiens): relations recorded in MSigDB transcription factor motif sets

CYB561D2 has its expression controlled by ELK1; ETS2; NRF1; STAT6.